Organism: Homo sapiens
Source: Harmonizome dataset Phosphosite Textmining Biological Term Annotations
Set type: biological term
Association: protein-biological term associations by occurrence of biological term in abstracts of publications describing phosphosite on protein
Measurement: association by text-mining

Genes (113):
- ODC1 (ornithine decarboxylase 1)
- PKN1 (protein kinase N1)
- IRF3 (interferon regulatory factor 3)
- HTRA2 (HtrA serine peptidase 2)
- GAP43 (growth associated protein 43)
- HNRNPA1 (heterogeneous nuclear ribonucleoprotein A1)
- USP4 (ubiquitin specific peptidase 4)
- PTPN11 (protein tyrosine phosphatase non-receptor type 11)
- ATF2 (activating transcription factor 2)
- TSC2 (TSC complex subunit 2)
- ATP4A (ATPase H+/K+ transporting subunit alpha)
- GNAI2 (G protein subunit alpha i2)
- CDCA8 (cell division cycle associated 8)
- TFAM (transcription factor A, mitochondrial)
- GSK3A (glycogen synthase kinase 3 alpha)
- MAPK1 (mitogen-activated protein kinase 1)
- RELA (RELA proto-oncogene, NF-kB subunit)
- MDM4 (MDM4 regulator of p53)
- HLA-A (major histocompatibility complex, class I, A)
- MEP1B (meprin A subunit beta)
- TRPV5 (transient receptor potential cation channel subfamily V member 5)
- F3 (coagulation factor III, tissue factor)
- ATM (ATM serine/threonine kinase)
- USP7 (ubiquitin specific peptidase 7)
- IRF7 (interferon regulatory factor 7)
- ESPL1 (extra spindle pole bodies like 1, separase)
- USP10 (ubiquitin specific peptidase 10)
- OTUD5 (OTU deubiquitinase 5)
- SRC (SRC proto-oncogene, non-receptor tyrosine kinase)
- H3C1 (H3 clustered histone 1)
- RPS6KB1 (ribosomal protein S6 kinase B1)
- TP53 (tumor protein p53)
- MAPK14 (mitogen-activated protein kinase 14)
- SLC2A4 (solute carrier family 2 member 4)
- STATH (statherin)
- PTK2B (protein tyrosine kinase 2 beta)
- AURKB (aurora kinase B)
- G6PC1 (glucose-6-phosphatase catalytic subunit 1)
- CDK5R1 (cyclin dependent kinase 5 regulatory subunit 1)
- NR1H2 (nuclear receptor subfamily 1 group H member 2)
- SERPINF1 (serpin family F member 1)
- PTEN (phosphatase and tensin homolog)
- LRP1 (LDL receptor related protein 1)
- USP28 (ubiquitin specific peptidase 28)
- STAT6 (signal transducer and activator of transcription 6)
- NCOR1 (nuclear receptor corepressor 1)
- CBL (Cbl proto-oncogene)
- GPHN (gephyrin)
- ERBB4 (erb-b2 receptor tyrosine kinase 4)
- XRCC4 (X-ray repair cross complementing 4)
- MGMT (O-6-methylguanine-DNA methyltransferase)
- CALM1 (calmodulin 1)
- HSPA5 (heat shock protein family A (Hsp70) member 5)
- CAMK2A (calcium/calmodulin dependent protein kinase II alpha)
- STMN1 (stathmin 1)
- AKT1 (AKT serine/threonine kinase 1)
- INCENP (inner centromere protein)
- SMAD2 (SMAD family member 2)
- HTN1 (histatin 1)
- RPS6 (ribosomal protein S6)
- MTOR (mechanistic target of rapamycin kinase)
- INSR (insulin receptor)
- DAB1 (DAB adaptor protein 1)
- ESR1 (estrogen receptor 1)
- STAG2 (STAG2 cohesin complex component)
- PGR (progesterone receptor)
- ESRRG (estrogen related receptor gamma)
- PLG (plasminogen)
- ZFP36 (ZFP36 zinc finger CCCH-type)
- CDK1 (cyclin dependent kinase 1)
- HLA-B (major histocompatibility complex, class I, B)
- CASP9 (caspase 9)
- EIF4G1 (eukaryotic translation initiation factor 4 gamma 1)
- GRIA1 (glutamate ionotropic receptor AMPA type subunit 1)
- PTK2 (protein tyrosine kinase 2)
- STAT3 (signal transducer and activator of transcription 3)
- PIK3R1 (phosphoinositide-3-kinase regulatory subunit 1)
- THEM4 (thioesterase superfamily member 4)
- MYLK2 (myosin light chain kinase 2)
- ADAM17 (ADAM metallopeptidase domain 17)
- IGFBP1 (insulin like growth factor binding protein 1)
- ZFHX3 (zinc finger homeobox 3)
- CASP8 (caspase 8)
- MMP2 (matrix metallopeptidase 2)
- CEBPA (CCAAT enhancer binding protein alpha)
- EIF4EBP1 (eukaryotic translation initiation factor 4E binding protein 1)
- APP (amyloid beta precursor protein)
- TARDBP (TAR DNA binding protein)
- MAPT (microtubule associated protein tau)
- NFKBIA (NFKB inhibitor alpha)
- SERPINB5 (serpin family B member 5)
- SPTAN1 (spectrin alpha, non-erythrocytic 1)
- BACE1 (beta-secretase 1)
- LGALS3 (galectin 3)
- TEK (TEK receptor tyrosine kinase)
- IKBKB (inhibitor of nuclear factor kappa B kinase subunit beta)
- STAT1 (signal transducer and activator of transcription 1)
- MAPK3 (mitogen-activated protein kinase 3)
- PRKD1 (protein kinase D1)
- GSK3B (glycogen synthase kinase 3 beta)
- HTT (huntingtin)
- CDCP1 (CUB domain containing protein 1)
- GHR (growth hormone receptor)
- ERBB2 (erb-b2 receptor tyrosine kinase 2)
- MYL12B (myosin light chain 12B)
- CEBPB (CCAAT enhancer binding protein beta)
- ANXA2 (annexin A2)
- RAF1 (Raf-1 proto-oncogene, serine/threonine kinase)
- PARL (presenilin associated rhomboid like)
- PDC (phosducin)
- CTTN (cortactin)
- JUN (Jun proto-oncogene, AP-1 transcription factor subunit)
- PDE3B (phosphodiesterase 3B)

Set: protease
